Organism: Sus scrofa
Source: Gene Ontology annotations
Aspect: molecular function
Evidence codes: IEA electronic annotation

Genes annotated directly: enables, IEA (5):
DTX3L, CEBPA, PARP9, EP300, PTPRT

GO term: STAT family protein binding
Binding to a member of the signal transducers and activators of transcription (STAT) protein family. STATs are, as the name indicates, both signal transducers and transcription factors. STATs are activated by cytokines and some growth factors and thus control important biological processes including cell growth, cell differentiation, apoptosis and immune responses.
Identifier: GO:0097677
Synonyms: signal transducers and activators of transcription family protein binding
Parent terms: is a RNA polymerase II-specific DNA-binding transcription factor binding
